castration-resistant prostate carcinoma
Mus musculus, Alliance of Genome Resources disease annotations

A prostate carcinoma that is characterized by continued growth and spread despite the surgical removal of the testes or medical intervention to block androgen production.

Identifier: DOID:0080909
Synonyms: Androgen Independent Prostatic Cancer; androgen-independent prostatic cancers; Androgen-Independent Prostatic Neoplasm; Androgen Independent Prostatic Neoplasms; Androgen Insensitive Prostatic Cancer; Androgen-Insensitive Prostatic Cancers
Parent terms: is a prostate carcinoma
Evidence codes: IEA electronic annotation

Associated genes (13):
- Akr1c12 (aldo-keto reductase family 1, member C12): marker via orthology, IEA based on AKR1C3 (Hsa)
- Akr1c13 (aldo-keto reductase family 1, member C13): marker via orthology, IEA based on AKR1C3 (Hsa)
- Akr1c14 (aldo-keto reductase family 1, member C14): marker via orthology, IEA based on AKR1C3 (Hsa)
- Akr1c18 (aldo-keto reductase family 1, member C18): marker via orthology, IEA based on AKR1C3 (Hsa)
- Akr1c19 (aldo-keto reductase family 1, member C19): marker via orthology, IEA based on AKR1C3 (Hsa)
- Akr1c20 (aldo-keto reductase family 1, member C20): marker via orthology, IEA based on AKR1C3 (Hsa)
- Akr1c21 (aldo-keto reductase family 1, member C21): marker via orthology, IEA based on AKR1C3 (Hsa)
- Akr1c6 (aldo-keto reductase family 1, member C6): marker via orthology, IEA based on AKR1C3 (Hsa)
- Akr1cl (aldo-keto reductase family 1, member C-like): marker via orthology, IEA based on AKR1C3 (Hsa)
- Ccne2 (cyclin E2): implicated via orthology, IEA based on CCNE2 (Hsa)
- Chd1 (chromodomain helicase DNA binding protein 1): implicated via orthology, IEA based on CHD1 (Hsa)
- Nuf2 (NUF2, NDC80 kinetochore complex component): implicated via orthology, IEA based on NUF2 (Hsa)
- Stat5a (signal transducer and activator of transcription 5A): marker via orthology, IEA based on STAT5A (Hsa)
